GO term: histone H3T6 kinase activity
Species: Rattus norvegicus
Database: Gene Ontology annotations
Description: Catalysis of the reaction: histone H3-threonine (position 6) + ATP = histone H3-phosphothreonine (position 6) + ADP. This reaction is the addition of a phosphate group to the threonine residue at position 6 of histone H3.
Identifier: GO:0035403
Synonyms: histone H3-T6 kinase activity; histone kinase activity (H3-T6 specific); histone threonine kinase activity (H3-T6 specific); histone-threonine kinase activity (H3-T6 specific)
Parent terms: is a protein serine/threonine kinase activity; is a histone H3 kinase activity
Aspect: molecular function
Evidence codes: IEA electronic annotation; ISO sequence orthology; ISS sequence or structural similarity

Genes annotated directly (2):
- Prkca (protein kinase C, alpha): enables, IEA; ISO
- Prkcb (protein kinase C, beta): enables, ISS; ISO
